18667080-TableS5
Homo sapiens, Harmonizome dataset GeneSigDB Published Gene Signatures

Study: PMID:18667080
Link: http://genesigdb.org/genesigdb/signaturedetail.jsp?signatureId=18667080-TableS5
Set type: PubMedID
Association: gene-PubMedID associations by PubMedID of publication reporting gene signature
Measurement: association by data aggregation

Genes (23):
- CDO1 (cysteine dioxygenase type 1)
- ABCC3 (ATP binding cassette subfamily C member 3)
- RORA (RAR related orphan receptor A)
- CCND2 (cyclin D2)
- DUSP3 (dual specificity phosphatase 3)
- IGFBP5 (insulin like growth factor binding protein 5)
- GGH (gamma-glutamyl hydrolase)
- CATSPERZ (catsper channel auxiliary subunit zeta)
- TCF3 (transcription factor 3)
- TCF7L1 (transcription factor 7 like 1)
- EFEMP2 (EGF-like fibulin extracellular matrix protein 2)
- TTK (TTK protein kinase)
- CLCA2 (chloride channel accessory 2)
- AXL (AXL receptor tyrosine kinase)
- CSPG4 (chondroitin sulfate proteoglycan 4)
- SPON1 (spondin 1)
- WASL (WASP like actin nucleation promoting factor)
- SPRR1B (small proline rich protein 1B)
- CDKN1C (cyclin dependent kinase inhibitor 1C)
- ADORA2B (adenosine A2b receptor)
- MT1F (metallothionein 1F)
- MT1G (metallothionein 1G)
- DBN1 (drebrin 1)
